Term: Duane retraction syndrome
Species: Homo sapiens
Database: DISEASES (Jensen lab), knowledge channel; confidence from 1 to 5
Description: A strabismus characterized by a failure of cranial nerve VI (the abducens nerve) to develop normally, resulting in restriction or absence of abduction, adduction, or both, and narrowing of the palpebral fissure and retraction of the globe on attempted adduction.
Identifier: DOID:12557
Synonyms: acrorenoocular syndrome; acrorenoocular syndromes; co-contractive retraction syndrome; co-contractive retraction syndromes; DRS; Duane's syndrome
Parent terms: is a syndrome; is a strabismus; is a Hereditary Eye Diseases
Child terms with annotated genes: blepharophimosis, ptosis, and epicanthus inversus syndrome (1)

Genes annotated directly (2):
- CHN1 (chimerin 1): confidence 5, MedlinePlus
- MAFB (MAF bZIP transcription factor B): confidence 5, MedlinePlus

Further genes annotated to more specific terms (1):
FOXL2
